Organism: Homo sapiens
Source: ChEA3 tissue library, heart
Content: genes co-expressed with the factor in samples of this tissue

Co-expressed genes (300):
ZNF333, MTRFR, ZNF776, EFCAB6, ZNF81, TBC1D32, ASXL2, DOP1A, TNRC6B, ZNF37BP, ZNF141, ZNF44, ZNF426, WDFY3, TCEANC2, ATAD2B, TRAF6, REV3L, ZNF721, RAPGEF6, MYO9A, CDKL5, FBXL2, BTBD7, TBC1D5,
HELB, KAT6B, MLH3, ZNF445, SLC60A2, ZFX, NR2C2, ERCC6L2, AGO3, ZNF543, MTPAP, MORC3, ZNF562, CEP350, STK3, JMJD1C, IYD, FAM135A, BIRC6, GDAP2, ATF7IP, ZSCAN30, C4BPB, RICTOR, ERVW-1,
AL023806.1, MKLN1, LMBR1, ZNF26, ZNF791, CCDC30, PDS5B, ZNF483, PCDHA4, ZDHHC15, EFHC1, ZBTB8B, MBD5, TUT4, APOL4, KRABD5, ZNF250, LATS1, ZNF599, SYDE2, CHD6, ZNF37A, RTTN, CEP43, SMG1P3,
GPATCH2, RAB11FIP1P1, CFAP221, ZNF586, ZNF595, ARL17B, KLF12, DDHD1, RAPGEF2, MTMR12, ZNF254, ICE2, ELF2, ZNF790, ZNF480, ARFGEF1, ZNF594, RP11-437B10.1, HNRNPA1P54, CRPPA, ZNF638, CNOT4, GPATCH2L, POFUT3, ZFYVE16,
DENND4C, ZNF570, UBN2, RP1-76C18.1, FAM227A, KIAA0825, ZNF652, INO80D, KDM5A, PPP1R9A, CNKSR3, CSRNP3, CCDC122, MDM4, ZNF268, SLC22A25, SCAF11, SPG11, SETX, KMT2C, RAD51B, CYB5R5, CDKAL1, ASB3, RELCH,
SPATA6L, BLTP1, SETD2, PIK3C3, KLRD1, PLAG1, SCAF8, ZNF527, PCDHB13, ZNF606, CENPC, ITCH, RP11-705C15.2, ZFP14, ARL10, KANSL1, RP11-455G16.1, LCLAT1, PCM1, TIGD1, CCDC171, APC, CLN5, AKR1B15, BTBD8,
ZNF91, SSBP2, ZC3H11D, CRNKL1, TMC2, KYNU, RALGAPA1P1, ZNF197, DAAM1, SCAND2P, ZNF780B, PIBF1, PUS7L, NIPBL, PAPOLG, GSTO2, SPATA7, MPDZ, HECTD1, RANBP2, ZNF551, MPHOSPH9, ZNF549, SENP5, CEP192,
TTC21B, C6orf163, MRPL42, ZNF14, EFCAB13, ASH1L, LNPEP, ZBED6, ZNF451, NBPF19, EMSY, ZBTB25, ZNF431, GK5, ZNF33A, BDP1, APPBP2, ITK, ZNF107, NSD3, DMTF1, KLHL11, ZNF680, NBAS, FAM13A,
EPPIN, STAG1, DZIP3, SHC4, MAP3K2, ZNF487, USP45, ATM, ATF2, ANKUB1, XRCC2, ZNF615, ZKSCAN3, ANGEL2, SRFBP1, ZNF546, ALG9, LTN1, MLLT10, STK33, ZNF226, SHISA9, STOX2, KRABD2, ZNF17,
INTU, ANKRD36, ILF2P1, SPATA6, PCDHB11, SMAD2, ZNF75D, ESRRG, ZNF235, METTL25, UTS2B, DLG2, VIRMA, LRP6, TASOR, RP11-274B21.1, BMPR1A, ARID2, ZNF284, ARMC8, ANKRD36C, TBC1D31, SENP7, LRRC37A4P, HERC1,
ZNF793, ZNF519, INTS2, ZNF708, DGKH, MAS1, CTCFL, PHC3, AC000367.1, POU5F2, USP8, CCNT2, WDFY2, RP11-444E17.6, TRPM7, ZNF780A, DDX6, ZNF788P, DICER1, PDE6A, BRAF, ZNF493, LNPK, C2orf81, VPS54,
ZNF772, NHLRC3, GSTCD, HELZ, ZSCAN23, CHD9, SOS1, MAGI1, SLC3A1, ZBTB10, CCDC88A, EDRF1, BPTF, ZNF644, DCP1B, CNTRL, KDM4C, SMAD5, CREG2, SMG1, CCDC144BP, TMEM212, LRRC57, MIER3, ZNF726

Transcription factor: ZNF429 (zinc finger protein 429)
